# Aganglionosis, Rectosigmoid Colon

Organism: Homo sapiens
Source: Enrichr library DisGeNET
Set type: genes associated with a disease
Resource: https://www.disgenet.org

Genes (12):
EDNRB, UTP25, CAVIN2, MIR218-1, MIR206, EDN3, RET, NRG1, ECE1, MIR195, AFAP1-AS1, GDNF
